# altered susceptibility to parasitic infection

Organism: Mus musculus (genes given as human orthologs)
Source: Harmonizome dataset MPO Gene-Phenotype Associations
Set type: phenotype
Association: gene-phenotype associations from phenotyping studies of knockout mice
Measurement: association by various assays depending on phenotype

a change in the likelihood that an organism will develop ill effects from a parasitic infection or from components of or toxins produced by a parasite (Mammalian Phenotype Ontology, MP_0020184)

Genes (111):
TPSAB1, SH2D1A, CLEC10A, AQP9, MUC5AC, IL6ST, UCP2, ANK1, TNF, IL33, OTC, TXK, TYK2, TLR9, BATF2, CD44, JCHAIN, APOE, IL10, IL17RB, FOXN1, PIGR, IL9, VTCN1, PTAFR,
GBP2, IL4, IL6R, IL5, ITK, RETNLB, FLT3LG, LGALS3, TLR2, GNAI2, B2M, REL, HMOX1, IL4R, IGHM, SDC1, MRC1, MYD88, LYST, CXCR2, MAP3K14, NFATC2IP, IL13RA1, IL12A, IL3,
SELENOP, KIT, BCL3, ZBTB46, AHNAK, CCL13, SLAMF6, LTB, VDR, PLAU, IFNGR1, IFNG, SLAMF1, IL18, AQP4, RAG2, FAS, STAT6, ITPKB, IL10RA, EBI3, HLA-DQB1, NOS2, IL31RA, PRF1,
CIITA, FCER1G, IL25, DUSP4, TBX21, ICAM1, CSF2, BCL2A1, PDCD1LG2, CD81, NFKB2, CCR1, SPTA1, IL12B, TNFRSF1B, FCGR2B, JAK3, CTNNB1, LTA, CD4, IL6, IL27RA, TNFRSF1A, IL27, RGS16,
LEPR, IL13, ITGAD, CD274, MIF, PKLR, IL15, ITGB7, IER3, IL5RA, POU2AF1

Link: http://www.informatics.jax.org/searches/Phat.cgi?id=MP:0020184
